Organism: Homo sapiens
Source: Probes & Drugs

Targets (5):
- ALOX15 (arachidonate 15-lipoxygenase): biochemical pActivity 5.2
- KDM4E (lysine demethylase 4E): biochemical pActivity 4.9
- MAPT (microtubule associated protein tau): biochemical pActivity 4.75
- PDE4A (phosphodiesterase 4A): biochemical pActivity 5.05
- PTGS1 (prostaglandin-endoperoxide synthase 1): biochemical pActivity 6.21

Compound: Coenzyme M
